Organism: Homo sapiens
Source: Enrichr library BioPlex 2017
Set type: proteins that physically interact with the named protein or belong to its complex
Resource: http://bioplex.hms.harvard.edu/

Genes (20):
- CENPC (centromere protein C)
- CENPH (centromere protein H)
- CENPI (centromere protein I)
- CENPO (centromere protein O)
- CENPP (centromere protein P)
- CENPQ (centromere protein Q)
- CNBP (CCHC-type zinc finger nucleic acid binding protein)
- DGCR8 (DGCR8 microprocessor complex subunit)
- FGF3 (fibroblast growth factor 3)
- ITGB3BP (integrin subunit beta 3 binding protein)
- KNOP1 (lysine rich nucleolar protein 1)
- PLK1 (polo like kinase 1)
- RBM34 (RNA binding motif protein 34)
- RBM4 (RNA binding motif protein 4)
- RPL18A (ribosomal protein L18a)
- RPL28 (ribosomal protein L28)
- RRP8 (ribosomal RNA processing 8)
- ZNF2 (zinc finger protein 2)
- ZNF512 (zinc finger protein 512)
- ZNF71 (zinc finger protein 71)

Gene set: MLF1IP
